GO term: mating-type region heterochromatin
Species: Candida dubliniensis CD36
Database: Gene Ontology annotations
Description: Heterochromatic regions of the chromosome found at silenced mating-type loci.
Identifier: GO:0031934
Parent terms: is a heterochromatin
Aspect: cellular component
Evidence codes: IEA electronic annotation

Genes annotated directly: located in, IEA (10):
- PDS5 (Pds5p)
- CD36_05420 (uncharacterized protein)
- HST1 (histone deacetylase)
- HTA1 (Hta1p)
- HHT21 (Hht21p)
- HDA1 (histone deacetylase)
- HST2 (histone deacetylase)
- HHT2 (histone)
- PST3 (flavodoxin-like fold family protein)
- HST3 (NAD-dependent histone deacetylase)
